# wing disc morphogenesis (GO:0007472)

Organism: Drosophila melanogaster
Source: FlyEnrichr library GO Biological Process GeneRIF
Set type: genes linked to the term through PubMed papers that mention both

Genes (15):
Ada, arm, CycE, dpp, fra, gl, hh, lbe, Nurf-38, sd, shg, Stat92E, vg, wg, yki
